ZNF485 (zinc finger protein 485)
Homo sapiens, ChEA3 tissue library, pancreas

Content: genes co-expressed with the factor in samples of this tissue

Co-expressed genes (300):
C11orf65, TAF1A, HENMT1, SFR1, GLMN, NUP37, CLNS1A, UCHL5, ZNF239, SUV39H2, DEPDC4, YARS2, SRP54-AS1, PRIM1, FAM216A, SIRT4, NSMCE4A, TAS2R14, PDSS1, TBCE, HNRNPCP1, GPN3, MRPS35, GLRX3, EIF3M,
RP4-595K12.2, RP11-92K2.2, RPL23AP65, SLC35G1, GEMIN2, UQCRH, TAF5, GTF2F2, RP11-561B11.2, ALG10, PDHX, C1QBP, DAP3, ATOH7, NFYB, PPIH, RPS3AP47, ITGB3BP, ZNF215, CENPS-CORT, TSACC, BRMS1L, ALKBH2, NBEAP3, HYLS1,
RP11-215A21.2, PRMT3, RP11-20O24.4, RAD51B, TMEM81, CCDC28A-AS1, NIP7, DCUN1D5, ALG6, TIPIN, RP11-48B14.1, FDXACB1, CACYBP, AFG2B, LDHC, PWP1, FAAHP1, PTMAP5, RP11-36C20.1, H2BC20P, NOC3L, RP11-592N21.1, EEF1B2P3, AC009245.3, NME2P1,
RP11-314A20.1, TFAM, SNX7, RP11-405L18.4, VRK1, ZMYND12, PSMA5, PARPBP, TAF12, NIFK, SNRNP40, COQ5, RP4-612B15.2, NUFIP1, METTL18, NARS2, KNSTRN, MRPS15, RPS2P6, L3HYPDH, NUDT5, SDHB, MRPL16, BCCIP, RFC3,
HSPE1P8, SDHD, GCSH, C5orf34, MPHOSPH6, EED, CUTC, SAAL1, AIRIM, EIF4A1P9, INTS13, PSMD4, AUNIP, RP3-476K8.4, DDX47, TIGD3, RPL5P5, SFXN4, MRM3, ACTL6A, LYAR, CENPN, LRR1, SNUPN, RAN,
LRIF1, FBXO43, APIP, SF3A3, LIN9, NPM1P4, EBNA1BP2, FAM24B, RPL17P26, EIF3I, MISFA, RPL5P22, RFC4, EXOSC1, RPL36AP40, RPL5P10, RP1-228H13.1, EIF2S1, RP11-114H7.1, FAM86C2P, WDR12, DKC1, RPL5P12, MT1A, DRC10,
ANP32E, FCRLB, RP11-114H23.3, RPS3AP44, ZNF684, RP11-170M17.2, NPM1, BUB3, NDC80, ZMYM1, RPL10P14, CDC123, ERI2, AC006386.1, AC012005.1, EEF2KMT, RPL26P37, VCPKMT, EEF1AKMT2, ULK4P1, RPL9P3, RP11-627K11.1, RPL5P6, RP11-244J10.1, EEF1AKMT1,
RP11-564D11.3, OIP5, RP11-458I7.1, RPL23AP15, WDR75, RP11-395C3.1, NUP35, RPL9P32, MYCBP, RP11-266L9.4, RPS3P6, UBE2T, MRPL9, RPS3AP12, RPL18AP3, RP11-553N16.1, DTD2, TFB2M, SLC25A15, CTD-2550O8.7, DCTPP1, TMEM52, PPIAL4C, RPF2, DPH5,
TRMT5, NEK2, ALG8, TMEM69, RP11-25H11.1, NUF2, CHEK2, STN1, ARV1, RP11-325P15.2, FBXO5, TGDS, GMPS, RP11-701I24.1, MNAT1, RP11-745A24.2, PSMA4, UTP15, RPS7P4, RPL17P43, RP11-383G10.3, RPL21P7, RP4-706A16.3, RP3-445O10.1, AZU1,
EIF2B3, GLRX2, RP11-6K23.1, RPL7P44, TSEN15, CEP57L1, RP11-16L9.1, ATG4C, DBF4, CKS1B, RP11-778D9.4, CPSF3, MED6, HMGN2P17, C1QTNF9B, C1orf52, RPL23AP58, PARS2, SMNDC1, USP1, RP11-425L10.1, PRIM2, RFC5, EIF5AL1, AC017079.4,
RHNO1, RRP15, MND1, NUDT17, SUPV3L1, PDCD5P1, STYX, TAS2R31, RHEBL1, RPL6P29, RPS15AP12, CHCHD3, RPL17P41, CAPZA1, RAET1K, SMS, SASS6, TIGAR, ADK, MRPL11, RP11-203F10.6, RPP30, DENND10, RPL35P1, TIMM23,
RPL5P27, RUVBL1, AKNAD1, RP11-159H3.1, MRPS21P2, PIPSL, UMPS, FANCB, RP11-85G20.1, GTPBP4, RP5-864K19.6, FAM81A, RP11-14C10.2, ECD, MAD2L1, G2E3, PARK7, MAGOHB, TIPRL, RP11-624L12.1, VPS26A, AB019441.29, MRPL46, RPL6P30, PIH1D2
